MTERF2 (mitochondrial transcription termination factor 2)
Homo sapiens, ChEA3 tissue library, osteoblast

Content: genes co-expressed with the factor in samples of this tissue

Co-expressed genes (300):
ARGLU1, LRRC56, IZUMO4, IGFBP7, PCMTD2, EIF4A2, APBB3, GULP1, TTC17, SLC46A3, COLQ, SUPT7L, RNF224, RP11-949J7.8, CMTM3, ADAMTS13, DGKD, ZNF302, IL3RA, NTN5, CCNL2, UNC50, PJVK, PAN2, ZBTB48,
PNISR, ZNF10, IGDCC4, SYT8, SRSF11, LMNTD2, MMP25, TRIM52, DDX5, AC074141.3, RBM39, ITM2B, SGK2, ANO9, UBXN4, RGS11, ZNF251, OVGP1, MYADML2, ZFYVE21, ORMDL1, NALCN, WLS, TIA1, TIAL1,
TSNAXIP1, ZDHHC11, UNC5CL, AMZ2P1, SRSF6, AP000619.5, AHSA2P, SERTAD4, AC234582.1, RHPN1, UBAC2, GLI4, LTB4R, TRAF1, ZNF862, PARP6, NSUN5P1, RP4-635E18.9, HDAC6, SOWAHB, SEC31B, COL4A5, DTX3, KIFC2, DXO,
ZBTB46, SERPINF2, LTB4R2, DUSP22, RCBTB2, ARMH1, ATP2B3, ANGEL1, NDFIP1, GOLGA8S, CCDC120, STAG3L1, KLHL4, CYTH2, NEIL1, TMEM125, CRYGS, MASP2, CDK5RAP3, SAXO4, PRDM11, CREBZF, MPP7, UBE2H, MTFR1L,
RP11-561B11.2, RRN3P1, CALML6, NT5C2, GSTA4, TLR9, DCAF8, TM2D3, PCDHB14, RP11-411B6.6, RP11-33O4.2, TBC1D10C, DMPK, ASIC3, C3orf62, HERC2P2, PRPF39, FHDC1, RBM5, ZNF204P, BDH2, CATSPERE, CSAD, NXF1, ANKRA2,
ZNF577, RP4-800G7.2, CD46, RALGPS1, LRRN2, RPS4XP16, POLG2, RAB11FIP1, DDX17, ARL6IP5, PGGHG, NR2C1, SPEG, RSRP1, DUSP8P5, NMNAT3, ZFC3H1, OGT, TREX2, ERMARD, SPIN3, RP11-795F19.5, PRMT2, KAT8, TTC14,
DMD, ZNF692, PCDHB15, OR13E1P, ADGRL1, MZF1, RNF44, MAN2A2, NOXA1, IFFO1, TEN1-CDK3, LATS2, C19orf18, TMEM175, RABL2B, ADCY6, TGFB2, ZDHHC14, INHA, RP11-5A19.5, KRT8P26, COL11A2, TJP3, MROH6, RTN4,
DMWD, INHCAP, CCDC159, VAMP1, FAM219B, ZMAT3, LENG8, GLT8D2, ANKDD1B, LEPROT, ZFTRAF1, AGAP4, ADAMTS10, ADCY10P1, ZNF84, ABCC5, POGZ, CCER2, SLC23A3, SMARCD3, AC138969.4, ASPDH, DDR1, ZNF418, CCDC146,
ACRBP, YJEFN3, CFAP70, RASGRP2, PPIEL, AF011889.5, STX16, KLHDC1, PILRA, GPT, OLFML2B, L3MBTL1, RBM48, CCDC78, ZNF248, NPDC1, TBC1D29P, LRRC4B, SLC35A1, RHBDL1, FAN1, MSL1, ZNF276, SPAG8, SLC44A2,
IFT80, ZNF540, TAFAZZIN, PAQR6, NSUN5P2, TRIM62, MAN2C1, AHDC1, MADCAM1, GABBR1, GORAB, BRICD5, TCF7L2, GTF2IP4, LDLRAD4, TBC1D3B, TSPAN3, RP11-460E7.8, PILRB, STAG3L5P, C15orf62, GTF2I, ASB16, TBC1D3L, ZSCAN21,
ZBED3, KRT87P, BTBD19, EZH1, KHDC4, ETFDH, PON2, TPD52L1, FNBP1L, ZNF767P, MIOX, RWDD3, PTPRM, MFAP4, TRIM22, PCDHB2, ELL3, THBS3, RNPC3, MCL1, CD27, RP11-228M15.1, L3HYPDH, APP, TMEM8B,
LAMA5, DAPK1, SETD6, RRM2B, ACAD11, RP11-295P9.13, CYP2D6, SEMA6C, BIVM, PRICKLE4, OSBPL7, TMEM198B, TUBGCP6, CACNA1H, ITIH4, KLHDC2, SAP30L, INTS3, VAMP4, PLA2G4B, CCDC3, SLC22A5, KSR1, OMD, RGL4
